Organism: Mus musculus
Source: ChIP-Atlas target genes
Method: ChIP-seq peaks within 1 kb of the transcription start site, averaged over public experiments; at most 1,000 genes are listed

Genes ranked by mean peak score (1000):
Cdc42bpb, Alg14, Psmb2, Xpo1, Itsn1, Cryzl1, Map3k3, Sowahc, Septin10, Tigar, Spring1, Rnft2, Rgmb, Slc15a3, Zdhhc7, Tnfaip1, Ift20, Ppp2r3a, Dhx8, Aktip, Asmt, Mpzl1, Ankrd40, Ttc21b, Trim26,
Prkrip1, Plekha1, Zfp658, Asf1b, Sspn, Zbtb21, Scamp4, Adat3, Gm2a, Zfp383, H3c6, Sppl2a, Poc5, Ssbp1, Tinf2, Zfp386, Mrnip, Pak1ip1, Sgpl1, Rara, Tulp4, Gtpbp10, Rab5if, Prdx1, Cldn1,
Fam234a, Hmgn1, Man1b1, Qrsl1, C9orf72, Fam222b, Ift46, Ranbp2, Ubr3, Braf, Ttc21a, Pdia4, Itgb5, Clock, Prkcz, Phyh, Vamp3, Hjurp, A730008H23Rik, Rrp1, Acvr2a, Ptk2, Npas4, Dimt1, Mmp8,
Srsf10, Ing3, Spg21, Pgam1, Faf1, Tex22, Get1, Csde1, Hhex, Rps29, Pop4, Gfi1b, Trmt5, Slc38a6, Gorasp1, Chid1, Stn1, Tfpt, Fkbp1a, Camsap2, Gm10033, Pak4, P2ry6, Mrpl45, Cstf2t,
Galnt11, Prpf31, Inpp4a, Hnrnpf, Prrc2a, Mrpl4, Arhgdia, Srpk1, Arhgap35, Hdac6, Myh9, Crebbp, Arl6ip1, Ube2b, Terf1, Yipf4, Magohb, Plekhh3, Sox4, Gas2l3, Kifap3, Snai1, Elovl5, Cyp51, Prrc2c,
Pygo2, Rnf166, Ctu2, Slc33a1, Sh3gl1, Taf13, Dhx30, Mvk, Mmab, Rps6ka4, Wdcp, Itprid2, Tpp2, Tnpo1, Papln, Siglec1, Cntrl, Saraf, Pogz, Slc25a4, Polr2j, Serac1, Gtf2h5, Ppp4c, Sfi1,
Brd2, Sesn3, Hmgb2, Hyls1, Mvb12a, Fyco1, Map2k1, Tmem175, Gak, Tsen34, Zfp623, Tbc1d4, Trpv2, Rel, Msh5, Polr1has, Polr1h, Rap2a, Bpnt1, Rwdd1, Trnt1, Srrd, Hps4, Gtf2a1, Mob1b,
Klhl25, Pskh1, H3c7, H1f4, Atp6v0a1, Atxn2, Dnajb5, Sphk2, Syp, Sptan1, Xtbd1, Ndufa13, Vapa, Slc25a11, Rnf167, Rrp1b, Gas2, Stil, Ap3b2, Rpl18, Selenot, Vps37b, Sf3b5, Rubcn, Ap5s1,
Plaa, Tln1, Creb3, Rprd2, Arid5a, Txndc5, Sgta, Ap1g1, Lrriq3, Fpgt, Cep135, Dusp22, Rwdd2a, Rfesd, Pgm3, Pclaf, Kmt5b, Hltf, Cpsf1, Zfp119a, Ints1, Tbc1d32, Fyttd1, Ccnt1, Banp,
Slc38a7, Fkbp3, Ppig, Supv3l1, Zfp959, Cstf3, Ccng2, Josd2, Garin5a, Emc10, Mrpl39, Mboat7, Fbxl15, Dnajb12, Smim10l1, Pisd, Mterf1b, Ccdc88a, Rfc1, Abraxas2, Wdr47, Tssk6, Spg11, Chordc1, H2bc6,
Mterf1a, Rassf8, Ywhaz, Pip4p1, Macir, Mtf2, Plcd1, Snx29, Nudt18, Lmnb2, Appl2, Ilrun, H4c11, Poglut3, Proser1, Nhlrc3, Odf2l, Rbm18, Mrrf, Trmt2a, Ranbp1, Abhd17b, 1110059E24Rik, Dynlt2a2, Dynlt2a3,
Yju2b, Utp3, Dcp1a, Exoc2, Lrp6, Nudcd3, Dguok, Rundc1, Ptges3l, Colq, Stard7, Copb1, Zfpl1, Cdca5, Zfp869, H4c3, Snx12, Poc1b, Btbd9, Pspc1, Mettl17, Psd, Ints4, Srsf11, Smarca5,
Fam120b, Ppil4, Gtf2h3, Eif2b1, Cd320, Aldh3b1, Oma1, Tyw3, Cryz, Pinx1, Ggps1, Arid4b, Trpm7, Fam227b, Dtwd1, Naaa, Eprs1, Necap1, Erich1, Ddx59, Cltc, Itgb3bp, Efcab7, Nup205, Gmfb,
Scpep1, Pold2, Resf1, Ddx49, Cope, Foxj3, Usf1, Galnt4, Otud6b, Nufip1, Gpalpp1, Rnls, Oasl1, Dffa, Birc6, Tcte3, Hoxa7, Prkag2, Zfp148, H1f2, Diaph2, Rnf141, Farp2, Fignl1, Tmem97,
Syncrip, Malsu1, Tmem243, Znrf2, Letmd1, 9430038I01Rik, Utp15, Ankra2, Taf15, Bcar1, Nek9, Iqsec3, Trip4, Smarca2, Tomm20, Ptafr, Rfx7, Calm1, Trim41, Nob1, Zfp882, Tcf19, Cchcr1, Eif3l, Atg16l2,
Tsen15, Lrrc40, Ift140, Cramp1, Zc3h3, Id3, Urgcp, Zbtb49, Lyar, Nsfl1c, Zfp53, Nfe2, Raph1, Mphosph9, Mtrfr, Gcc2, Ywhae, Lrp1, Aasdh, Evi5, Ufl1, Ssu72, Hbp1, Cacng2, P2rx7,
Zfp963, Polr2g, Slc66a3, Mmaa, Atad3a, Rbks, Babam2, Zgrf1, Timmdc1, Larp7, Spred1, Oga, Pank1, Ermardl2, Wdr70, Tmem131, Haus4, Dnai4, Mier1, Kdm4d, Cwc15, Trmo, Zc3h13, Pyroxd1, Zcwpw2,
Bms1, Azi2, Idh1, Trappc2b, Atic, Top3b, Lyplal1, Gorab, Crem, Vmn2r4, Mrpl42, Akap13, Rhot1, Nemp1, Atp5f1d, Serinc1, Cntnap1, Ccr10, Setd3, Ccnk, H3c13, H2bc18, Rchy1, H3c2, Adnp,
Map4k3, Zswim9, Lig1, Rrp9, Psma4, Parp3, AY074887, Tspan15, Kctd5, Mtg1, Mrpl44, Pex3, Adat2, Sec23ip, Sp2, Mbd2, Zfyve16, Polr1f, Sde2, Kptn, Srsf7, Zfp638, Zmym5, Rapgef6, Pcsk1,
Rnf44, Sh3tc1, Mrpl48, Gosr2, Usp8, Notch2, Tsnaxip1, Ranbp10, Ermard, Wdr75, Nbn, Hmgxb3, Pigc, 4930558K02Rik, Colgalt2, Zfp846, Mtap, 5730455P16Rik, Abt1, Polg2, Hps5, Gtf2h1, Sec24b, Hint1, H4c18,
Ccdc90b, Tbl2, H13, Zfp866, Cdip1, Usp42, Itfg2, Gadd45a, Zc3h6, Isy1, Milr1, Golga1, Brca2, Nsmce4a, Prss12, Wdr36, Mysm1, Lmbr1l, Klhl20, Ddx19b, Slitrk1, Nfil3, Trp53inp2, Rbm17, H3c15,
H3c14, Wfs1, Nagpa, Nrm, Ankle2, H2bc12, H2ac12, Nfkbiz, Ermardl1, Clcn4, Atxn7l3b, Erlin2, Lgmn, Ndufs3, Kbtbd4, Irf2bp1, Exoc3, Ccnl1, Gne, Man2c1, Gga1, Triap1, Gatc, Zfp706, Zfp119b,
Zc3h7a, Slc26a11, Sgsh, AW549877, Anapc10, Abce1, Laptm5, Fus, Ypel3, Spi1, Tmed5, Ccdc18, Pstk, Ift88, Birc5, Zfp868, Ube2j2, Senp2, Sae1, Klhl9, Setd1a, Nit2, Wdr4, Ccdc134, Rab33b,
Pcm1, H2bc4, H2ac6, Znhit6, Sharpin, Maf1, Ube2s, Chd1l, Homer1, Dhdds, Ttc4, Gcat, Xrn2, Ssh2, Pkm, Foxn2, Blm, Impact, Adk, Zfp560, Spag4, Birc2, Zmym2, Nek7, Map2k4,
Clptm1l, Skic2, Nelfe, Gtf3c3, Cdk11b, Alyref2, Frg2f1, Cd2ap, Nedd8, Gmpr2, Arih1, Tbck, Aimp1, Ddx41, Rnf185, Rheb, Ppp1cb, Zfp775, Ubr4, Spty2d1, Rpp30, Lekr1, H3c10, Tmem65, Kif23,
Zdhhc3, Nfat5, H3c3, Exosc7, Eef1e1, Prdm10, Rad23a, Ints10, Agk, Tmem185a, Zkscan8, Ubqln1, Mettl25, Ccdc59, H3c4, Rab4b, Pomt1, Cep55, Taf4b, Snx1, Dnttip1, Ugt1a6a, Tbc1d17, Akt1s1, Pvr,
Nphp3, Eif3h, Slc5a6, Rhpn2, Atraid, Cdc42se2, Dtwd2, Prcp, Ddias, Zscan26, Tarm1, Atp6v1c1, Ndufa10, Med31, Il17rd, 4930563E22Rik, Nlrp3, Tnks2, Fndc3b, Ncbp2, Ncbp2as2, Vwa8, Aaas, Smad4, Palb2,
Dctn5, Sumf2, Endov, Afg2b, Actr3, Trp53rkb, Arpp19, Trrap, Mrpl1, Mthfd2, H4c17, Tbc1d7, Rnaset2b, Ndufaf4, Tubgcp5, Sfxn5, Wtap, Rbm12b2, Upp2, Acvr1, Raf1, Golga7, Nup54, Hsp90ab1, Eef1a1,
Spryd7, Lrrc57, Haus2, Pus10, Msh6, Pabir1, Cmtm6, Med17, Map1lc3a, Fbxo22, Esyt2, Narf, Atg7, Dner, Dnajc19, Ccdc126, Bank1, Gins3, Zfp326, Prss21, B4galt7, Ibtk, Iba57, Atp6v1h, Ddx23,
Tex10, Sec61a2, Fra10ac1, Thoc1, Patl1, Zfp784, Asb7, Ap3m1, Rgl1, Rmp64, Nipa2, Mtmr10, Gdpd5, Clasp1, Sox17, Dnajc10, Vps13d, Stx18, H1f3, Tsn, Lsm6, H2bc9, Tnfrsf22, Pgap2, Nup98,
Ccnc, Arnt, Fosb, Tprkb, Nat8f1, Arl8b, Stard3nl, Kdsr, Xrn1, Preb, Ift74, Hint3, Qtgal, Pitpnb, Pigk, Tmem181a, Eed, Ndufab1, Gdi2, Tyw5, Maip1, Mrpl15, Smim14, H2ac19, H2ac18,
Creb1, Ugt1a6b, Zfyve26, Rad51b, Hsd17b12, H4c14, Ndel1, Tcp11l2, Rnf6, Rnf14, Nabp1, Ly6g6e, Immt, Golga3, Nme1, Cox18, Snapin, Tax1bp1, Spry1, Ralgapa1, Psmd12, Cux1, Tiparp, Med20, Gm20517,
Bysl, Mtif2, Hps3, Dync1i2, Trmt10c, Atad2, Aacs, Napepld, Saysd1, Msra, Usp53, Coq7, Asrgl1, Mcts1, Fitm2, Uqcrfs1, Rab30, Gpat3, Fryl, Tsnax, Pkn3, Tecpr1, Tomt, Stat1, Lamtor1,
Cfap298, Uspl1, Eya3, Map4, Klhl18, Kif9, Haus1, Dnaaf4, Arid4a, Caap1, Vps16, Afg2a, Pced1a, Nudt6, Prmt9, Heca, Elac1, Mrpl23, Mapkbp1, Rala, Zfp771, Zfp142, Tsfm, Bcs1l, Rangap1,
2310057M21Rik, Thap4, Mthfd1, Dusp12, Atg4b, Mrps28, Uba2, Usp5, Klf7, Kifc2, Hps1, Cyhr1, Cdca3, Zfp428, Fancd2, Emc3, Nasp, Msantd2, Saal1, Itpripl1, Dcakd, Gng4, Yae1d1, Rad23b, Imp3,
Abcf2, Rad54l2, Btrc, Hlcs, Zfand2a, Wdr43, Emc7, Hnrnpl, Zfp91, Trp53rka, Galnt10, Ccdc138, Rps3a1, Tpk1, Tcf24, Sgf29, Mthfsl, Uvssa, Tbp, Nat10, Map3k2, Cog6, Bloc1s4, Zc3h8, Tgoln2,
Tgoln1, Dscc1, Vps18, Rmdn3, Orc5, Cox7a2, Gorasp2, Coa7, Srd5a3, Mtmr6, Dock4, G3bp2, Lpxn, Hdhd5, Arl6ip5, Btbd8, Pdss1, Gnb2, Skp2, Rnf113a2, Lmbrd2, Wac, Mrpl21, Ighmbp2, Bloc1s5,
Ppat, Paics, Hemk2, H2bc21, H2ac21, H2ac20, Tut7, Smpd4, Armh3, Ap2b1, Stag1, Snrpa1, Mrps35, H4f16, Cct4, Slc9a5, Fhod1, Exd2, C1d, Eps15, Arhgef7, Mdn1, Cenpm, Mrs2, Thumpd3,
Sec31a, Rbm45, Atp9b, Ulbp1, Dus4l, Diablo, Cog5, Pacrgl, Nubpl, Gars1, Cdadc1, Thrap3, Cep250, Tmem106b, Slc25a32, Sdha, Dcaf13, Ccdc127, Nolc1, Gabpb2, Atg10, Aldh5a1, Ankrd63, Taf9, Rad17,
Ak6, Clvs1, Commd10, Ccdc62, B4gat1, Trap1, H4c8, Fip1l1, Ppard, Dhrs3, Ddost, Heatr6, Fnbp1l, Ppp4r3a, Atp13a3, Rbm22, Fam135a, Sdhaf4, Cisd1, Ssna1, Nf1, Hes1, Ascc3, Anapc2, Wdr45b

Factor: Gfi1 (growth factor independent 1 transcription repressor)
